# Hyperplastic lymph node

Organism: Homo sapiens
Source: Enrichr library DisGeNET
Set type: genes associated with a disease
Resource: https://www.disgenet.org

Genes (10):
- CBLIF (cobalamin binding intrinsic factor)
- CDH13 (cadherin 13)
- IFNG (interferon gamma)
- IL2 (interleukin 2)
- NEDD9 (neural precursor cell expressed, developmentally down-regulated 9)
- NFKB1 (nuclear factor kappa B subunit 1)
- NFKB2 (nuclear factor kappa B subunit 2)
- SCYL1 (SCY1 like pseudokinase 1)
- TCL1A (TCL1 family AKT coactivator A)
- TCL1B (TCL1 family AKT coactivator B)
